Organism: Homo sapiens
Source: Harmonizome dataset GO Biological Process Annotations 2015
Set type: biological process

Genes (131):
- ALG1 (ALG1 chitobiosyldiphosphodolichol beta-mannosyltransferase)
- ALG10 (ALG10 alpha-1,2-glucosyltransferase)
- ALG10B (ALG10 alpha-1,2-glucosyltransferase B)
- ALG11 (ALG11 alpha-1,2-mannosyltransferase)
- ALG12 (ALG12 alpha-1,6-mannosyltransferase)
- ALG13 (ALG13 UDP-N-acetylglucosaminyltransferase subunit)
- ALG14 (ALG14 UDP-N-acetylglucosaminyltransferase subunit)
- ALG2 (ALG2 alpha-1,3/1,6-mannosyltransferase)
- ALG3 (ALG3 alpha-1,3- mannosyltransferase)
- ALG5 (ALG5 dolichyl-phosphate beta-glucosyltransferase)
- ALG6 (ALG6 alpha-1,3-glucosyltransferase)
- ALG8 (ALG8 alpha-1,3-glucosyltransferase)
- ALG9 (ALG9 alpha-1,2-mannosyltransferase)
- B4GALT1 (beta-1,4-galactosyltransferase 1)
- B4GALT2 (beta-1,4-galactosyltransferase 2)
- B4GALT3 (beta-1,4-galactosyltransferase 3)
- B4GALT4 (beta-1,4-galactosyltransferase 4)
- B4GALT5 (beta-1,4-galactosyltransferase 5)
- B4GALT6 (beta-1,4-galactosyltransferase 6)
- B4GALT7 (beta-1,4-galactosyltransferase 7)
- CALR (calreticulin)
- CANX (calnexin)
- CCDC126 (coiled-coil domain containing 126)
- CMAS (cytidine monophosphate N-acetylneuraminic acid synthetase)
- CTSA (cathepsin A)
- DAD1 (defender against cell death 1)
- DDOST (dolichyl-diphosphooligosaccharide--protein glycosyltransferase non-catalytic subunit)
- DERL3 (derlin 3)
- DHDDS (dehydrodolichyl diphosphate synthase subunit)
- DOLK (dolichol kinase)
- DOLPP1 (dolichyldiphosphatase 1)
- DPAGT1 (dolichyl-phosphate N-acetylglucosaminephosphotransferase 1)
- DPM1 (dolichyl-phosphate mannosyltransferase subunit 1, catalytic)
- DPM2 (dolichyl-phosphate mannosyltransferase subunit 2, regulatory)
- DPM3 (dolichyl-phosphate mannosyltransferase subunit 3, regulatory)
- EDEM1 (ER degradation enhancing alpha-mannosidase like protein 1)
- EDEM2 (ER degradation enhancing alpha-mannosidase like protein 2)
- EDEM3 (ER degradation enhancing alpha-mannosidase like protein 3)
- ENTPD5 (ectonucleoside triphosphate diphosphohydrolase 5)
- FUT8 (fucosyltransferase 8)
- GAL3ST1 (galactose-3-O-sulfotransferase 1)
- GANAB (glucosidase II alpha subunit)
- GFPT1 (glutamine--fructose-6-phosphate transaminase 1)
- GFPT2 (glutamine--fructose-6-phosphate transaminase 2)
- GLB1 (galactosidase beta 1)
- GMPPA (GDP-mannose pyrophosphorylase A)
- GMPPB (GDP-mannose pyrophosphorylase B)
- GNE (glucosamine (UDP-N-acetyl)-2-epimerase/N-acetylmannosamine kinase)
- GNPNAT1 (glucosamine-phosphate N-acetyltransferase 1)
- KCNE1 (potassium voltage-gated channel subfamily E regulatory subunit 1)
- LMAN1 (lectin, mannose binding 1)
- MAGT1 (magnesium transporter 1)
- MAN1A1 (mannosidase alpha class 1A member 1)
- MAN1A2 (mannosidase alpha class 1A member 2)
- MAN1B1 (mannosidase alpha class 1B member 1)
- MAN1C1 (mannosidase alpha class 1C member 1)
- MAN2A1 (mannosidase alpha class 2A member 1)
- MAN2A2 (mannosidase alpha class 2A member 2)
- MANEA (mannosidase endo-alpha)
- MCFD2 (multiple coagulation factor deficiency 2, ER cargo receptor complex subunit)
- MGAT1 (alpha-1,3-mannosyl-glycoprotein 2-beta-N-acetylglucosaminyltransferase)
- MGAT2 (alpha-1,6-mannosyl-glycoprotein 2-beta-N-acetylglucosaminyltransferase)
- MGAT3 (beta-1,4-mannosyl-glycoprotein 4-beta-N-acetylglucosaminyltransferase)
- MGAT4A (alpha-1,3-mannosyl-glycoprotein 4-beta-N-acetylglucosaminyltransferase A)
- MGAT4B (alpha-1,3-mannosyl-glycoprotein 4-beta-N-acetylglucosaminyltransferase B)
- MGAT4C (MGAT4 family member C)
- MGAT5 (alpha-1,6-mannosylglycoprotein 6-beta-N-acetylglucosaminyltransferase)
- MGAT5B (alpha-1,6-mannosylglycoprotein 6-beta-N-acetylglucosaminyltransferase B)
- MLEC (malectin)
- MOGS (mannosyl-oligosaccharide glucosidase)
- MPI (mannose phosphate isomerase)
- MVD (mevalonate diphosphate decarboxylase)
- NANP (N-acetylneuraminic acid phosphatase)
- NANS (N-acetylneuraminate synthase)
- NEU1 (neuraminidase 1)
- NEU2 (neuraminidase 2)
- NEU3 (neuraminidase 3)
- NEU4 (neuraminidase 4)
- NPL (N-acetylneuraminate pyruvate lyase)
- OSTC (oligosaccharyltransferase complex non-catalytic subunit)
- PDIA3 (protein disulfide isomerase family A member 3)
- PGM3 (phosphoglucomutase 3)
- PMM1 (phosphomannomutase 1)
- PMM2 (phosphomannomutase 2)
- PREB (prolactin regulatory element binding)
- PRKCSH (PRKCSH beta subunit of glucosidase II)
- RFT1 (RFT1 glycolipid translocator homolog)
- RPN1 (ribophorin I)
- RPN2 (ribophorin II)
- SAR1B (secretion associated Ras related GTPase 1B)
- SEC13 (SEC13 homolog, nuclear pore and COPII component)
- SEC23A (SEC23 homolog A, COPII component)
- SEC24A (SEC24 homolog A, COPII component)
- SEC24B (SEC24 homolog B, COPII component)
- SEC24C (SEC24 homolog C, COPII component)
- SEC24D (SEC24 homolog D, COPII component)
- SEC31A (SEC31 homolog A, COPII component)
- SLC17A5 (solute carrier family 17 member 5)
- SLC35A1 (solute carrier family 35 member A1)
- SRD5A3 (steroid 5 alpha-reductase 3)
- ST3GAL1 (ST3 beta-galactoside alpha-2,3-sialyltransferase 1)
- ST3GAL2 (ST3 beta-galactoside alpha-2,3-sialyltransferase 2)
- ST3GAL3 (ST3 beta-galactoside alpha-2,3-sialyltransferase 3)
- ST3GAL4 (ST3 beta-galactoside alpha-2,3-sialyltransferase 4)
- ST3GAL5 (ST3 beta-galactoside alpha-2,3-sialyltransferase 5)
- ST3GAL6 (ST3 beta-galactoside alpha-2,3-sialyltransferase 6)
- ST6GAL1 (ST6 beta-galactoside alpha-2,6-sialyltransferase 1)
- ST6GAL2 (ST6 beta-galactoside alpha-2,6-sialyltransferase 2)
- ST6GALNAC1 (ST6 N-acetylgalactosaminide alpha-2,6-sialyltransferase 1)
- ST6GALNAC2 (ST6 N-acetylgalactosaminide alpha-2,6-sialyltransferase 2)
- ST6GALNAC3 (ST6 N-acetylgalactosaminide alpha-2,6-sialyltransferase 3)
- ST6GALNAC4 (ST6 N-acetylgalactosaminide alpha-2,6-sialyltransferase 4)
- ST6GALNAC5 (ST6 N-acetylgalactosaminide alpha-2,6-sialyltransferase 5)
- ST6GALNAC6 (ST6 N-acetylgalactosaminide alpha-2,6-sialyltransferase 6)
- ST8SIA1 (ST8 alpha-N-acetyl-neuraminide alpha-2,8-sialyltransferase 1)
- ST8SIA2 (ST8 alpha-N-acetyl-neuraminide alpha-2,8-sialyltransferase 2)
- ST8SIA3 (ST8 alpha-N-acetyl-neuraminide alpha-2,8-sialyltransferase 3)
- ST8SIA4 (ST8 alpha-N-acetyl-neuraminide alpha-2,8-sialyltransferase 4)
- ST8SIA5 (ST8 alpha-N-acetyl-neuraminide alpha-2,8-sialyltransferase 5)
- ST8SIA6 (ST8 alpha-N-acetyl-neuraminide alpha-2,8-sialyltransferase 6)
- STT3A (STT3 oligosaccharyltransferase complex catalytic subunit A)
- STT3B (STT3 oligosaccharyltransferase complex catalytic subunit B)
- SYVN1 (synoviolin 1)
- TMEM165 (transmembrane protein 165)
- TUSC3 (tumor suppressor candidate 3)
- UAP1 (UDP-N-acetylglucosamine pyrophosphorylase 1)
- UBE2G2 (ubiquitin conjugating enzyme E2 G2)
- UBE2J1 (ubiquitin conjugating enzyme E2 J1)
- UGGT1 (UDP-glucose glycoprotein glucosyltransferase 1)
- UGGT2 (UDP-glucose glycoprotein glucosyltransferase 2)
- VCP (valosin containing protein)

Gene set: protein n-linked glycosylation
A protein glycosylation process in which a carbohydrate or carbohydrate derivative unit is added to a protein via the N4 atom of peptidyl-asparagine, the omega-N of arginine, or the N1' atom peptidyl-tryptophan. (Gene Ontology, GO_0006487)
Link: http://amigo.geneontology.org/amigo/term/GO:0006487
